GO term: clathrin-coated vesicle
Species: Homo sapiens
Database: Gene Ontology annotations
Description: A vesicle with a coat formed of clathrin connected to the membrane via one of the clathrin adaptor complexes.
Identifier: GO:0030136
Parent terms: is a coated vesicle
Child terms with annotated genes: trans-Golgi network transport vesicle (40); clathrin-coated vesicle membrane (139); Weibel-Palade body (6); clathrin-coated endocytic vesicle (93); clathrin-sculpted vesicle (13)
Aspect: cellular component
Evidence codes: IBA biological aspect of ancestor; IDA direct assay; IEA electronic annotation; IMP mutant phenotype; ISS sequence or structural similarity; TAS traceable author statement

Genes annotated directly (43):
- GAS7 (growth arrest specific 7): is active in, IBA
- SORT1 (sortilin 1): located in, IDA PMID:11331584
- SNX9 (sorting nexin 9): colocalizes with, IDA PMID:15703209 | located in, IEA
- SNX18 (sorting nexin 18): colocalizes with, IDA PMID:20427313
- HIP1R (huntingtin interacting protein 1 related): is active in, IBA | located in, IDA PMID:11889126; IDA PMID:14732715; IEA
- NUMB (NUMB endocytic adaptor protein): located in, IDA PMID:19581412
- VAMP2 (vesicle associated membrane protein 2): located in, IDA PMID:19478182
- GPR107 (G protein-coupled receptor 107): is active in, IBA | located in, IEA
- PHETA1 (PH domain containing endocytic trafficking adaptor 1): located in, IDA PMID:21233288; IEA
- AP1G1 (adaptor related protein complex 1 subunit gamma 1): located in, IDA PMID:12536145; IEA
- VPS33B (VPS33B late endosome and lysosome associated): located in, IDA PMID:21411634; IEA
- TNK2 (tyrosine kinase non receptor 2): located in, IDA PMID:18262180; IEA
- EPN3 (epsin 3): located in, IDA PMID:11359770; IEA
- PICALM (phosphatidylinositol binding clathrin assembly protein): is active in, IBA | located in, IMP PMID:25898166; IEA
- CCDC158 (coiled-coil domain containing 158): located in, IDA PMID:39319391; IEA
- PIK3C2A (phosphatidylinositol-4-phosphate 3-kinase catalytic subunit type 2 alpha): located in, IDA PMID:10766823; IDA PMID:11239472; IEA
- CLVS1 (clavesin 1): is active in, IBA | located in, ISS; IEA
- SNX3 (sorting nexin 3): located in, IDA PMID:21725319
- VAMP3 (vesicle associated membrane protein 3): located in, IDA PMID:19478182
- HIP1 (huntingtin interacting protein 1): is active in, IBA | located in, IDA PMID:11517213
- MALL (mal, T cell differentiation protein like): located in, IDA PMID:11294831
- HAX1 (HCLS1 associated protein X-1): is active in, IBA | located in, IEA
- LMBRD1 (LMBR1 domain containing 1): located in, ISS; IEA
- CLTC (clathrin heavy chain): located in, IDA PMID:19478182; IEA
- CLVS2 (clavesin 2): is active in, IBA | located in, ISS; IEA
- OCRL (OCRL inositol polyphosphate-5-phosphatase): located in, IDA PMID:21233288; IDA PMID:25869668
- SLC2A4 (solute carrier family 2 member 4): located in, IDA PMID:19478182
- CLTCL1 (clathrin heavy chain like 1): located in, IDA PMID:19478182; IEA
- VTI1A (vesicle transport through interaction with t-SNAREs 1A): located in, ISS
- STX6 (syntaxin 6): located in, TAS PMID:9697774
- FCHO2 (FCH and mu domain containing endocytic adaptor 2): is active in, IBA | located in, IDA PMID:21762413; IEA
- VPS41 (VPS41 subunit of HOPS complex): located in, IDA PMID:21411634; IEA
- DNAJC6 (DnaJ heat shock protein family (Hsp40) member C6): located in, ISS; IEA
- DNM2 (dynamin 2): located in, IDA PMID:15731758; IEA
- GAK (cyclin G associated kinase): located in, IDA PMID:31962345; IEA
- DAB2 (DAB adaptor protein 2): located in, IDA PMID:19581412
- SNAP91 (synaptosome associated protein 91): is active in, IBA | located in, IEA
- PHETA2 (PH domain containing endocytic trafficking adaptor 2): located in, IDA PMID:21233288; IEA
- AAK1 (AP2 associated kinase 1): located in, ISS
- SGIP1 (SH3GL interacting endocytic adaptor 1): located in, ISS
- SCAMP1 (secretory carrier membrane protein 1): located in, ISS (part of brain); IEA
- GGA2 (golgi associated, gamma adaptin ear containing, ARF binding protein 2): located in, IDA PMID:19478182
- DENND1A (DENN domain containing 1A): is active in, IBA | located in, IDA PMID:20937701

Genes annotated directly: located in, IEA (31):
ABCB4, ADAM10, AFTPH, ASTN1, ASTN2, BTBD8, CLINT1, CLTA, CPNE6, DENND1B, DENND1C, DVL1, DVL2, EPN2, EPS15, FOLR1, HEATR5B, MYO1E, MYO6, PANK1, RAB35, RNF216, SCYL2, SH3BP4, SYNRG,
TBC1D24, VPS11, VPS16, VPS18, VPS33A, WIPI1

Shown not to apply (2):
- FCHO1 (FCH and mu domain containing endocytic adaptor 1): colocalizes with, IDA PMID:20448150
- MLC1 (modulator of VRAC current 1): located in, ISS

Further genes annotated to more specific terms (149):
AP2B1, HLA-DPB1, IL7R, SPG21, KIAA0319, HLA-DRB4, ATP6V0B, ARC, CRACR2A, ENTHD1, GAD2, CD4, BTC, CTLA4, UNC13D, EREG, ATP6V0D1, CFTR, TBC1D5, HLA-DQB2, TMED9, WNT5A, FZD5, TF, AP2A1,
SYT11, SYT9, NRGN, SLC30A3, SFTPA2, ADRB2, CLTB, SYT1, RNASEK, PI4K2A, ATP6V1F, ATP6V1B2, CD207, FCGR1BP, RAB8B, LDLR, HBEGF, AP2S1, SLC17A7, AP1S1, REEP6, SLC18A2, EPGN, STEAP2, SLC18A3,
SFTPD, APOB, ATP6V0E2, HLA-DPA1, EDN1, CD9, TMED10, LRP2, FURIN, ATP6V0C, CD3G, SLC32A1, AP2A2, RAB14, HLA-DRB5, HLA-DQA2, ATP6AP1, M6PR, APOLD1, GOPC, FZD2, NECAP2, TYRP1, IGF2R, AVPR2,
CLRN1, RAB3A, SH3GL2, GAD1, ATP6V1D, NECAP1, DNAJC5, VWF, INPP5F, SYT2, ATP6V1A, TGFA, AP3B1, DBNL, NCALD, AP1B1, AP2M1, ROR2, SLC2A8, MYCBPAP, CEMIP, RAB5A, ATP6V1H, FZD4, ADCY8,
CD3D, SFTPC, APOE, ATP6AP2, HLA-DQB1, AP1G2, HLA-DRB1, RAB12, EPN1, STON1, EGFR, AVP, AP1M1, AP1S3, ATP6V1C1, VAMP8, LDLRAP1, HLA-DQA1, VAMP4, RASSF9, RAB8A, HSPA8, CHRM2, CD74, ATP7A,
STON2, SCARB2, EGF, SFTA3, ATP6V1E1, CLBA1, RAB13, ATP6V1G2, VAMP7, TGOLN2, AP1S2, HLA-DRB3, AREG, ATP6V0A1, AP4B1, AP3B2, TFRC, ECE1, SFTPA1, FCGR1A, RAB27B, AP1M2, SFTPB, HLA-DRA
